Organism: Caenorhabditis elegans
Source: WormBase phenotype annotations

Genes whose perturbation gives this phenotype (2):
- odr-3 (Guanine nucleotide-binding protein alpha-17 subunit): (allele) WBPaper00001786
- osta-1 (Organic solute transporter alpha-like protein 1): (allele) WBPaper00042256

Further genes annotated to more specific terms (1):
che-3

Phenotype: wing cilia morphology variant
Animals exhibit variations in the structure or organization of the microtuble-based projections that in control animals invaginate individually into the sheath cell of the neuronal sensillum rather than projecting through the socket cell to the outside. In C. elegans, the cilia of each wing cell has its own unique shape and as they are not exposed to the outside, they do not typically take up dyes.
Identifier: WBPhenotype:0001248
Parent terms: is a cilia morphology variant
Child terms with annotated genes: wing cilia bulbous (1)
